Organism: Homo sapiens
Source: Probes & Drugs

Targets (7):
- ADRA1A (adrenoceptor alpha 1A): biochemical pActivity 7.52
- ADRA1B (adrenoceptor alpha 1B): biochemical pActivity 7.52
- ADRA1D (adrenoceptor alpha 1D): biochemical pActivity 7.52
- DRD2 (dopamine receptor D2): cellular pActivity 7.55
- HTR2A (5-hydroxytryptamine receptor 2A): cellular pActivity 8.33
- HTR2C (5-hydroxytryptamine receptor 2C): cellular pActivity 6.82
- KCNH2 (potassium voltage-gated channel subfamily H member 2): biochemical pActivity 5.02; cellular pActivity 5.02

Compound: PD180784
